# nerve growth factor signaling pathway

Organism: Sus scrofa
Source: Gene Ontology annotations
Aspect: biological process
Evidence codes: IBA biological aspect of ancestor; IEA electronic annotation

The series of molecular signals initiated by nerve growth factor (NGF) binding to its receptor on the surface of a target cell, and ending with the regulation of a downstream cellular process, e.g. transcription.

Genes annotated directly (1):
- NTRK1 (neurotrophic receptor tyrosine kinase 1): involved in, IBA; IEA

Genes annotated directly: involved in, IBA (5):
NTF3, NTF4, NGF, BDNF, SHOC2

Identifier: GO:0038180
Synonyms: nerve growth factor signalling pathway; NGF signaling pathway
Parent terms: is a neurotrophin signaling pathway; part of cellular response to nerve growth factor stimulus
